protein import into the intermembrane space via the disulfide relay system
Gallus gallus, Gene Ontology annotations

The import of small cysteine-containing proteins from the cytosol across the outer mitochondrial membrane via the TOM complex driven by oxidative folding.

Identifier: GO:0160203
Synonyms: MIA pathway; mitochondrial disulfide relay system; mitochondrial intermembrane space assembly pathway
Parent terms: is a protein import into mitochondrial intermembrane space
Aspect: biological process
Evidence codes: IBA biological aspect of ancestor; IEA electronic annotation

Genes annotated directly (2):
- AIFM1 (apoptosis inducing factor, mitochondria associated 1): involved in, IBA; IEA
- GFER (growth factor, augmenter of liver regeneration): involved in, IEA
